Organism: Mus musculus
Source: Gene Ontology annotations
Aspect: molecular function
Evidence codes: IEA electronic annotation; ISO sequence orthology

Genes annotated directly (3):
- Dlg1 (discs large MAGUK scaffold protein 1): enables, IEA; ISO
- Lin7c (lin-7 homolog C, crumbs cell polarity complex component): enables, IEA; ISO
- Lin7a (lin-7 homolog A, crumbs cell polarity complex component): enables, IEA; ISO

GO term: L27 domain binding
Binding to a L27 domain of a protein. L27 is composed of conserved negatively charged amino acids and a conserved aromatic amino acid. L27 domains can assemble proteins involved in signaling and establishment and maintenance of cell polarity into complexes by interacting in a heterodimeric manner.
Identifier: GO:0097016
Parent terms: is a protein domain specific binding
